TFAP2C (transcription factor AP-2 gamma)
Homo sapiens, ChEA3 tissue library, fibroblast

Content: genes co-expressed with the factor in samples of this tissue

Co-expressed genes (300):
MPZL3 FAM76A MIR1915HG CNR2 ERO1A TTC39C FBXO48 SRGAP2B NPFFR1 ICA1L EMP2 WBP2NL PGBD4 FMR1 AC083899.1 PER2 ZNF578 TIAL1 ELAPOR1 SLC26A4 RP11-503N18.5 ITGAX LGI1 PAN3 BAG4
PTGIR CFAP107 RHD ASRGL1 TNIP3 H2BC26 TCEANC TRA2A ABC7-42418200C9.1 ZNF284 DAW1 CCR4 ALG14 GPR35 C16orf54 GCM1 OPRK1 EEF1GP1 MTHFD2P1 U2AF1L4 RPL5P17 KLF2P4 PCDHB1 HIF3A ZNF333
GGT6 MS4A2 RSRC1 IYD ZBTB25 GPATCH2 PRKN ANKS1B CD3G HAUS5 ELAVL3 LANCL3 MEIOC RP11-9D8.1 P2RX7 XKR4 GPLD1 PSPN ERCC4 CTD-2369P2.10 ZNF527 RGS9 ZNF652 DOCK8 EFR3B
PPIL6 MON1B DPP6 CELF4 GPR157 DR1 NLRP12 LAIR1 RP11-473P24.2 ZNF268 ADNP SCUBE1 DCUN1D3 SLC16A10 SLC24A4 KCNMB1 SULT1A1 LLNLF-187D8.1 KIAA1210 SENP2 RPS16P9 LRRC37A SLC30A7 PPIE SLC25A48
RP11-113I24.1 NUGGC CR1 TOX4 GPR85 WNT3 RND1 FGF8 ZDHHC15 TRIM72 CRPPA SRCIN1 RP5-994D16.11 SPMIP5 CTTN RP1-34L19.1 ADGRF1 GP2 TAF8 ZNF546 BCDIN3D SLC36A2 HMGN1P14 FKBP1C CDKAL1
LYL1 STARD9 RP11-288E14.2 TCF23 FAR2P1 SNX5P1 ZNF66 CDKL1 ZC3H4 CFAP157 MAS1 ASGR1 CFAP97D1 GAPDHP74 MARVELD3 TIPE1 RP11-64K7.1 LPIN3 CRX TRIM38 PAX5 BCL10 ESR2 STXBP4 AC007040.11
PDE11A RP11-74M13.4 MYH7B C3orf70 DNAL1 RP11-43P5.1 HTRA4 ZSWIM1 FGF18 ANKRD62 MKRN9P BICC1 ZNG1E RPGRIP1 PRLHR ZNF70 PSME2P2 SUZ12P1 AMER3 GCNT4 TMEM144 CDC42SE2 MIA2 RAD51C PAK3
ANKS4B SFTPB PPM1N ZDHHC8BP ZNF835 RP11-85G20.2 CNOT9 LILRA5 TMEM41B EEF1A1P8 SYT14 CIROZ TNFRSF9 RP11-466F5.6 ZNF891 NIFKP4 CHST5 RP11-566K19.12 PCDH17 ZNF570 STRIP2 RAP2B FAM47E ABCC13 RP11-93O17.2
SFI1 SRSF6 SLC25A5P1 FAM153B HNF1B BROX RPS3AP46 FOXB1 RP11-551L14.4 KCNJ14 FKBP9P1 SLC14A2 RAD52 ATP7A LTB4R RP1-274L7.4 TNFRSF13C PRRG4 REXO1L1P MRPS36P1 MOGAT3 CCNDBP1 ZNF397 FUT2 MIR9-1HG
FFAR2 AC073055.2 RP11-362F19.2 CHP1 DCP1A PRXL2C EEF1A1P2 CELF5 RNASEH2B CACNG2 RUNX2 GLRXP3 PINLYP DNASE1 EMX2 NPAS3 PDGFA ZNF506 NUDT19 STK31 KLHL33 PTPN7 KIN RP11-111F16.2 MIGA1
PDE6A CLEC7A BPNT1 RUNX3 FAM234B RBM22P2 RP11-234B24.6 CTSLP2 CTCFL KB-1980E6.2 NBPF17P EEF1A1P26 ZNF100 SLC41A2 NEUROD1 GRM3 CCNC NR1I3 TMEM33 AMER2 WNT9B TRIM41 TOB1 PCDH9 FOXP2
SLC25A45 NCMAP PHACTR1 LMO3 TRPM4 PTCHD1 EYS MYO9A RP11-169K16.8 AL513523.1 AL513523.2 CCDC170 SLC15A1 RSPH10B2 C10orf67 PPP1CB C6orf132 SIGLEC10 ASPA TXLNA RP11-354K4.1 MSX1 CAPZA1 MOBP GAPDHP71
